Sickle Cell Dactylitis
Homo sapiens, Harmonizome dataset DisGeNET Gene-Disease Associations

Link: https://www.disgenet.org/browser/0/1/0/C0852711
Set type: disease
Association: gene-disease associations curated from genetic association studies
Measurement: genetic association by data aggregation from genome-wide association and other genetic association studies

Genes (8):
APOBEC3B, BRAF, CDA, DPYD, ENOSF1, MAP2K7, MTHFR, VEGFA
